Set: peptidyl-tyrosine phosphorylation (GO:0018108)
Species: Caenorhabditis elegans
Database: WormEnrichr library Coexpression Predicted GO Biological Process 2018
Set type: genes predicted for the term from their co-expression with genes already linked to it

Genes (200):
ttbk-8.1, T21G5.1, glna-3, cpb-2, mib-1, Y106G6D.4, marc-1, snf-10, F33D11.7, B0218.5, C10G11.8, kmo-2, C08F8.6, F21F3.2, scrm-6, ZK1251.3, C14A4.13, Y92H12A.2, T19D12.5, spe-12, F57B9.8, H05L14.1, msp-77, scrm-7, spe-17,
C06A8.6, cysl-4, ZC581.7, fog-3, W06F12.3, spe-6, spe-5, F26A1.3, kin-5, F37A4.5, spe-21, Y47G6A.13, sulp-6, Y71G12B.27, wht-5, T05C12.1, acl-13, tag-314, C27D8.1, clp-6, rpn-6.2, K09B11.5, F23C8.7, ZK945.8, F26A1.4,
K09E4.1, acdh-8, Y69E1A.3, hecw-1, C55B7.10, kin-26, alg-4, kin-24, F53C3.1, kin-21, K07A3.3, F59A3.8, C18H7.4, nape-2, dhhc-12, F23C8.8, ZK354.2, cyn-2, T05F1.8, kin-35, C27A7.5, ZK970.8, Y39G8C.2, cpb-1, scrm-5,
D2045.5, C35E7.10, Y65B4A.9, T11F8.4, wht-8, T15B12.2, F32B4.2, anp-1, C09D4.3, marc-2, cnnm-5, snf-5, R05H5.4, ZK507.3, C50F4.10, Y71F9AL.2, T06C10.3, T09B4.7, C56A3.8, clp-3, B0207.7, B0524.2, R10D12.10, W03G9.5, T05A7.6,
cdc-25.4, Y38H8A.4, ZK622.1, C05C12.1, elo-8, Y52D5A.2, Y116A8C.24, spe-15, his-70, C33F10.12, nkb-2, ZK354.6, F56F4.3, mps-3, F36H12.9, C56G2.5, cnnm-4, K06H7.8, C28F5.4, ttbk-8.2, ZK596.2, M7.7, F25F2.1, F38E1.3, snf-2,
gcy-12, fis-1, cul-3, F26E4.5, fer-1, frk-1, spe-19, D2024.1, C49C8.1, abt-1, glo-4, Y69F12A.1, C25A8.5, Y106G6E.1, M05D6.1, cbs-2, cyc-2.2, C28A5.6, twk-37, spe-8, mctp-1, catp-4, gskl-2, spe-4, wht-6,
C02G6.2, hcp-2, R13H9.6, gcy-2, ZK507.1, W02B12.12, C55C3.4, F41G3.5, elo-7, Y43C5B.2, tag-344, gsp-3, aqp-3, scrm-8, ncr-2, C14C10.1, abt-5, pck-3, alg-3, ZK666.8, spe-55, C27D6.11, ttbk-2.2, T25B9.5, K11C4.1,
snf-7, W01B6.5, msp-38, C34B2.3, F22B3.8, uggt-2, wht-4, T25B9.4, ant-1.4, tag-191, ant-1.3, kin-14, ZC581.2, F35C11.3, R11E3.1, ttbk-2.1, snf-9, rnh-1.1, tag-329, C03C10.2, spe-10, spe-41, gsp-4, W03A5.1, F59A6.4
